Organism: Homo sapiens
Source: Harmonizome dataset GO Biological Process Annotations 2023
Set type: biological process
Association: gene-biological process associations from curated gene annotations
Measurement: association by literature curation

Genes (9):
CYREN, LIG4, MSH2, MSH3, MSH6, NHEJ1, PRKDC, TCF3, XRCC4

Gene list: somatic recombination of immunoglobulin gene segments
The process in which immunoglobulin genes are formed through recombination of the germline genetic elements, as known as immunoglobulin gene segments, within a single locus. (Gene Ontology, GO_0016447)
Link: http://amigo.geneontology.org/amigo/term/GO_0016447
